GO term: nuclear-transcribed mRNA catabolic process, 3'-5' exonucleolytic nonsense-mediated decay
Species: Drosophila melanogaster
Database: Gene Ontology annotations
Description: The chemical reactions and pathways resulting in the breakdown of the nuclear-transcribed mRNA transcript body of an mRNA in which an amino-acid codon has changed to a nonsense codon; occurs when the 3' end is not protected by a 3'-poly(A) tail; degradation proceeds in the 3' to 5' direction.
Identifier: GO:0070478
Synonyms: 3'-5' NMD; 3'-5' nonsense-mediated decay; 3'-5' nonsense-mediated mRNA decay; nuclear-transcribed mRNA breakdown, 3'-5' exonucleolytic nonsense-mediated decay; nuclear-transcribed mRNA catabolism, 3'-5' exonucleolytic nonsense-mediated decay; nuclear-transcribed mRNA degradation, 3'-5' exonucleolytic nonsense-mediated decay
Parent terms: is a nuclear-transcribed mRNA catabolic process, nonsense-mediated decay
Aspect: biological process
Evidence codes: IBA biological aspect of ancestor; ISS sequence or structural similarity

Genes annotated directly (2):
- CG3909 (uncharacterized protein): involved in, ISS
- tst (twister): involved in, IBA
